microRNA set: ARHGEF39
Species: Homo sapiens
Database: miEAA, miRTarBase mature

microRNAs (64):
hsa-miR-1224-3p, hsa-miR-125a-3p, hsa-miR-1297, hsa-miR-1305, hsa-miR-1307-3p, hsa-miR-149-5p, hsa-miR-1915-3p, hsa-miR-1976, hsa-miR-208a-5p, hsa-miR-208b-5p, hsa-miR-212-5p, hsa-miR-26a-5p, hsa-miR-26b-5p, hsa-miR-3064-5p, hsa-miR-3157-5p, hsa-miR-335-3p, hsa-miR-371a-5p, hsa-miR-371b-5p, hsa-miR-372-5p, hsa-miR-373-5p, hsa-miR-378a-5p, hsa-miR-383-3p, hsa-miR-3934-5p, hsa-miR-4284, hsa-miR-4465,
hsa-miR-449b-3p, hsa-miR-4638-5p, hsa-miR-4691-3p, hsa-miR-4722-3p, hsa-miR-4726-3p, hsa-miR-4772-3p, hsa-miR-4794, hsa-miR-5089-5p, hsa-miR-512-5p, hsa-miR-513c-5p, hsa-miR-514b-5p, hsa-miR-552-3p, hsa-miR-5697, hsa-miR-582-3p, hsa-miR-607, hsa-miR-616-5p, hsa-miR-619-5p, hsa-miR-640, hsa-miR-6504-3p, hsa-miR-6504-5p, hsa-miR-6506-5p, hsa-miR-664a-5p, hsa-miR-6715a-3p, hsa-miR-6715b-3p, hsa-miR-6727-3p,
hsa-miR-6741-3p, hsa-miR-6747-3p, hsa-miR-6764-5p, hsa-miR-6790-3p, hsa-miR-6807-5p, hsa-miR-6813-3p, hsa-miR-6815-3p, hsa-miR-6819-3p, hsa-miR-6821-3p, hsa-miR-6840-3p, hsa-miR-6877-3p, hsa-miR-6890-3p, hsa-miR-7151-3p, hsa-miR-764
